# brachial plexus neuritis

Organism: Homo sapiens
Source: Alliance of Genome Resources disease annotations
Evidence codes: IAGP association of genotype and phenotype

A brachial plexus neuropathy that affects the chest, shoulder, arm and hand.

Associated genes (1):
- SEPTIN9 (septin 9): implicated, IAGP PMID:16186812; IAGP

Identifier: DOID:3689
Synonyms: amyotrophic neuralgia; amyotrophic neuralgias; Brachial Neuralgia; brachial neuralgias; Brachial Neuritis; Cervico Brachial Neuralgia
Parent terms: is a neuritis; is a syndrome; is a brachial plexus neuropathy
